NMRK1
Homo sapiens, miEAA, miRTarBase mature

microRNAs (13):
hsa-miR-1228-3p, hsa-miR-26b-5p, hsa-miR-3065-5p, hsa-miR-329-3p, hsa-miR-362-3p, hsa-miR-377-3p, hsa-miR-3941, hsa-miR-4731-3p, hsa-miR-4789-3p, hsa-miR-4801, hsa-miR-603, hsa-miR-7159-5p, hsa-miR-8485
